# Interleukin-21 signaling

Organism: Rattus norvegicus
Source: Reactome, Enrichment Map gene sets
Note: members projected from human orthologs

Genes (8):
Il21, Il21r, Jak1, Jak3, Stat1, Stat3, Stat5a, Stat5b

Identifier: R-RNO-9020958.1
